# external side of apical plasma membrane (GO:0098591)

Organism: Homo sapiens
Source: miEAA, GO Annotations indirect mature

microRNAs (373):
hsa-miR-6512-3p hsa-miR-192-5p hsa-miR-4531 hsa-miR-588 hsa-miR-185-3p hsa-miR-6124 hsa-miR-5196-5p hsa-miR-6820-5p hsa-miR-5000-3p hsa-miR-4781-5p hsa-miR-4652-3p hsa-miR-3689a-3p hsa-miR-125b-5p hsa-miR-3664-3p hsa-miR-5189-5p hsa-miR-5584-5p hsa-miR-619-5p hsa-miR-132-5p hsa-miR-5590-3p hsa-miR-6724-5p hsa-miR-4285 hsa-miR-6791-3p hsa-miR-3661 hsa-miR-6133 hsa-miR-3139
hsa-miR-1-3p hsa-miR-8085 hsa-miR-4446-5p hsa-miR-6823-5p hsa-miR-877-3p hsa-miR-3929 hsa-miR-765 hsa-miR-329-5p hsa-miR-1908-5p hsa-miR-6731-5p hsa-miR-4734 hsa-miR-570-5p hsa-miR-4483 hsa-let-7b-3p hsa-miR-215-3p hsa-miR-6777-5p hsa-miR-548ag hsa-miR-6755-5p hsa-miR-708-5p hsa-miR-7158-3p hsa-miR-6766-5p hsa-miR-6074 hsa-miR-3167 hsa-miR-4644 hsa-miR-9-3p
hsa-miR-6888-3p hsa-miR-6127 hsa-miR-3911 hsa-miR-6853-5p hsa-miR-6854-5p hsa-miR-3136-3p hsa-miR-6785-5p hsa-miR-335-3p hsa-miR-626 hsa-miR-5008-5p hsa-miR-4755-3p hsa-miR-548m hsa-miR-4691-3p hsa-miR-3155b hsa-miR-6760-5p hsa-miR-4317 hsa-miR-4725-3p hsa-miR-4723-5p hsa-miR-4434 hsa-miR-4700-3p hsa-miR-4796-3p hsa-miR-6804-5p hsa-miR-24-1-5p hsa-miR-8059 hsa-miR-504-3p
hsa-miR-7853-5p hsa-miR-98-3p hsa-miR-4716-3p hsa-miR-3187-3p hsa-miR-519c-3p hsa-miR-3065-3p hsa-miR-1226-5p hsa-miR-6868-3p hsa-miR-658 hsa-miR-7-1-3p hsa-miR-548ai hsa-miR-4270 hsa-miR-5197-3p hsa-miR-9500 hsa-miR-4701-5p hsa-miR-1295a hsa-miR-6877-5p hsa-miR-3688-3p hsa-miR-4743-3p hsa-miR-23b-3p hsa-miR-889-3p hsa-miR-532-3p hsa-miR-6781-5p hsa-miR-205-3p hsa-miR-495-3p
hsa-miR-6799-5p hsa-miR-324-5p hsa-miR-6880-5p hsa-miR-578 hsa-miR-30a-5p hsa-miR-33b-5p hsa-miR-4779 hsa-miR-6794-5p hsa-miR-28-5p hsa-miR-6847-3p hsa-miR-5192 hsa-miR-6165 hsa-miR-16-2-3p hsa-miR-6515-5p hsa-miR-5186 hsa-miR-4706 hsa-miR-6787-5p hsa-miR-7-5p hsa-miR-3155a hsa-miR-625-5p hsa-miR-3619-5p hsa-miR-195-3p hsa-miR-5693 hsa-miR-1292-5p hsa-miR-5195-5p
hsa-miR-4690-5p hsa-miR-6834-5p hsa-miR-5187-5p hsa-miR-4704-3p hsa-let-7a-3p hsa-miR-4722-5p hsa-miR-195-5p hsa-miR-6786-3p hsa-miR-3126-5p hsa-miR-3154 hsa-miR-7847-3p hsa-miR-4471 hsa-miR-4726-3p hsa-miR-598-3p hsa-miR-4749-5p hsa-miR-1539 hsa-miR-4745-5p hsa-miR-21-5p hsa-miR-1277-5p hsa-miR-22-3p hsa-miR-3192-5p hsa-miR-4635 hsa-miR-7160-3p hsa-miR-3189-3p hsa-miR-328-3p
hsa-miR-142-3p hsa-miR-149-3p hsa-miR-24-2-5p hsa-miR-181a-5p hsa-miR-6499-3p hsa-miR-1249-5p hsa-miR-876-5p hsa-miR-7-2-3p hsa-miR-193a-3p hsa-miR-129-5p hsa-miR-5700 hsa-miR-4663 hsa-miR-7515 hsa-miR-6821-5p hsa-miR-205-5p hsa-miR-4488 hsa-miR-6829-3p hsa-miR-5698 hsa-miR-6756-5p hsa-miR-612 hsa-miR-761 hsa-miR-3612 hsa-miR-1264 hsa-miR-300 hsa-miR-485-5p
hsa-miR-3689c hsa-miR-3180-3p hsa-miR-4481 hsa-miR-548c-3p hsa-miR-6890-3p hsa-miR-6882-3p hsa-miR-194-3p hsa-miR-7111-5p hsa-miR-6828-5p hsa-miR-5703 hsa-miR-506-5p hsa-miR-181a-2-3p hsa-miR-508-5p hsa-miR-30d-5p hsa-miR-3135a hsa-miR-6129 hsa-miR-513b-3p hsa-miR-4639-5p hsa-miR-3924 hsa-miR-214-3p hsa-miR-92b-5p hsa-miR-30b-3p hsa-miR-4306 hsa-miR-4797-5p hsa-miR-548ba
hsa-miR-4476 hsa-miR-1227-5p hsa-miR-338-3p hsa-miR-1255a hsa-miR-222-3p hsa-miR-497-3p hsa-miR-6728-5p hsa-miR-2113 hsa-miR-6778-3p hsa-miR-4271 hsa-miR-892c-5p hsa-miR-6816-5p hsa-miR-30b-5p hsa-miR-4496 hsa-miR-574-5p hsa-miR-320d hsa-miR-6754-5p hsa-miR-340-5p hsa-miR-6883-5p hsa-miR-3671 hsa-miR-6846-3p hsa-miR-1260b hsa-miR-4697-3p hsa-miR-6773-5p hsa-miR-4267
hsa-miR-3679-3p hsa-miR-185-5p hsa-miR-125b-2-3p hsa-miR-16-5p hsa-miR-607 hsa-miR-6825-5p hsa-miR-487a-3p hsa-miR-6506-5p hsa-miR-29b-2-5p hsa-miR-4260 hsa-miR-142-5p hsa-miR-33a-5p hsa-miR-6836-3p hsa-miR-484 hsa-miR-6779-5p hsa-miR-5692b hsa-miR-136-5p hsa-miR-520h hsa-miR-4302 hsa-miR-3611 hsa-miR-6721-5p hsa-miR-6757-5p hsa-miR-3196 hsa-miR-6748-5p hsa-miR-34b-3p
hsa-miR-10a-5p hsa-miR-6851-5p hsa-miR-3937 hsa-miR-4264 hsa-miR-4516 hsa-miR-1293 hsa-miR-374b-5p hsa-miR-6780b-5p hsa-miR-6832-3p hsa-miR-4475 hsa-miR-6860 hsa-miR-3133 hsa-miR-6829-5p hsa-miR-7851-3p hsa-miR-5692c hsa-miR-604 hsa-miR-4697-5p hsa-miR-6870-5p hsa-miR-3689b-3p hsa-miR-126-3p hsa-miR-218-5p hsa-miR-4436a hsa-miR-542-3p hsa-miR-4457 hsa-miR-8052
hsa-miR-140-3p hsa-miR-31-3p hsa-miR-6875-5p hsa-miR-7155-3p hsa-miR-184 hsa-miR-3934-3p hsa-miR-30c-5p hsa-miR-1237-5p hsa-miR-6884-5p hsa-miR-769-5p hsa-let-7b-5p hsa-miR-7977 hsa-miR-3199 hsa-miR-6889-5p hsa-miR-155-5p hsa-miR-6745 hsa-miR-6780a-5p hsa-miR-663a hsa-miR-1285-3p hsa-miR-4478 hsa-miR-296-3p hsa-miR-491-3p hsa-miR-513b-5p hsa-miR-451a hsa-miR-548s
hsa-miR-363-5p hsa-miR-570-3p hsa-miR-4515 hsa-miR-586 hsa-miR-186-5p hsa-miR-8064 hsa-miR-873-5p hsa-miR-296-5p hsa-miR-671-5p hsa-miR-1255b-5p hsa-miR-3180 hsa-miR-4510 hsa-miR-4724-5p hsa-miR-5583-3p hsa-let-7f-1-3p hsa-miR-15a-5p hsa-miR-4517 hsa-miR-4728-5p hsa-miR-6130 hsa-miR-4747-5p hsa-miR-647 hsa-miR-6509-3p hsa-miR-3187-5p hsa-miR-3689d hsa-miR-6085
hsa-miR-3179 hsa-miR-650 hsa-miR-383-3p hsa-miR-374a-5p hsa-miR-7106-5p hsa-miR-7160-5p hsa-miR-193b-3p hsa-miR-8076 hsa-miR-212-3p hsa-miR-4716-5p hsa-miR-15b-5p hsa-miR-223-3p hsa-miR-4668-5p hsa-miR-26b-5p hsa-miR-631 hsa-miR-105-5p hsa-miR-4530 hsa-miR-30e-5p hsa-miR-4650-5p hsa-miR-6876-5p hsa-miR-6797-5p hsa-miR-493-3p hsa-miR-122-5p hsa-miR-6734-5p hsa-miR-551b-5p
hsa-miR-665 hsa-miR-4441 hsa-miR-4443 hsa-miR-3148 hsa-miR-4711-5p hsa-miR-320a-3p hsa-miR-3202 hsa-miR-6773-3p hsa-miR-1260a hsa-miR-4666a-3p hsa-miR-6762-3p hsa-miR-6891-5p hsa-miR-449b-3p hsa-miR-4435 hsa-miR-6813-5p hsa-miR-3173-3p hsa-miR-381-3p hsa-miR-6720-5p hsa-miR-4539 hsa-miR-369-3p hsa-miR-219b-5p hsa-miR-1224-3p hsa-miR-1273h-5p
